microRNA set: mir-122
Species: Rattus norvegicus
Database: miEAA, miRBase Family precursor

microRNAs (2):
- rno-mir-122
- rno-mir-122b
